Disease: Morphologically abnormal structure (morphologic abnormality)
Species: Homo sapiens
Database: DisGeNET, all sources
UMLS: C0332447
Class: Anatomical Abnormality

Score below 0.1, mostly text-mined (20):
- CDKN2A (cyclin dependent kinase inhibitor 2A)
- CDKN2C (cyclin dependent kinase inhibitor 2C)
- CFL1 (cofilin 1)
- COMP (cartilage oligomeric matrix protein)
- S100A9 (S100 calcium binding protein A9)
- UBE2I (ubiquitin conjugating enzyme E2 I)
- MAFK (MAF bZIP transcription factor K)
- EEF1E1 (eukaryotic translation elongation factor 1 epsilon 1)
- ZNF197 (zinc finger protein 197)
- CDK2AP2 (cyclin dependent kinase 2 associated protein 2)
- SUB1 (SUB1 regulator of transcription)
- RPP14 (ribonuclease P/MRP subunit p14)
- DLL1 (delta like canonical Notch ligand 1)
- LAMTOR2 (late endosomal/lysosomal adaptor, MAPK and MTOR activator 2)
- ATRAID (all-trans retinoic acid induced differentiation factor)
- SF3B6 (splicing factor 3b subunit 6)
- LAMTOR1 (late endosomal/lysosomal adaptor, MAPK and MTOR activator 1)
- TPPP2 (tubulin polymerization promoting protein family member 2)
- H3P12 (H3 histone pseudogene 12)
- H3P8 (H3 histone pseudogene 8)
